Set: HSCC_cell
Species: Homo sapiens
Database: Enrichr library Jensen TISSUES
Set type: genes or proteins expressed in a tissue or cell type
Resource: http://tissues.jensenlab.org/

Genes (10):
- BPIFB2 (BPI fold containing family B member 2)
- CDC23 (cell division cycle 23)
- CENPH (centromere protein H)
- HOXD8 (homeobox D8)
- HSA-MIR-504-5P
- IRX4 (iroquois homeobox 4)
- LIN7C (lin-7 cell polarity scaffold C)
- PRXL2A (peroxiredoxin like 2A)
- STK33 (serine/threonine kinase 33)
- TSHZ3 (teashirt zinc finger homeobox 3)
